# Ichthyosis

Organism: Homo sapiens
Source: Harmonizome dataset DISEASES Text-mining Gene-Disease Association Evidence Scores 2025
Set type: disease
Association: gene-disease associations from automated text-mining of biomedical literature
Measurement: association by text-mining

An abnormality of the skin characterized the presence of excessive amounts of dry surface scales on the skin resulting from an abnormality of keratinization. (Human Phenotype Ontology, HP_0008064)

Genes (744):
ABCA12, TGM1, PNPLA1, FLG, ALOXE3, ALOX12B, KRT1, NIPAL4, CYP4F22, FLG2, KRT10, SPINK5, GJB2, ABHD5, CERS3, STS, ALDH3A2, KRT2, MBTPS2, SDR9C7, SLC27A4, IVL, CDSN, ELOVL4, GJB6,
AP1S1, SNAP29, VCX3A, CASP14, PUDP, VPS33B, SULT2B1, GTF2H5, GJB4, KRT9, ASPRV1, KLK5, ST14, PNPLA2, TGM5, PNPLA4, GJB3, TGM3, EBP, VIPAS39, SUMF1, KLK7, CLDN1, DSG1, ELOVL1,
MPLKIP, LIPN, KRT14, NISCH, KRT6A, KRT16, NSDHL, KRT6B, SGPL1, DOLK, PRSS8, HRNR, DSC1, SRD5A3, VCX2, AP1B1, TMEM79, CSTA, ERCC3, KLK6, TCHH, KDSR, CLDN7, COL7A1, ERCC2,
RPTN, DSP, KRT5, ANOS1, CLDN16, PHYH, GJB1, PPL, CLDN19, GJB5, GJA8, STIM1, MPDU1, CLDN10, KLK14, GJA1, TCHHL1, UGCG, TSLP, GJA3, CLDN14, ALOX12, PIGL, ABCA4, CARD14,
ABCA3, SPINT1, NLGN4X, IL13, IL17A, KRT83, ARSL, SHOX, LBR, SPRR2B, SLC2A1, PEX7, KRT17, GJC1, GTF2E2, VCX3B, SPTLC2, RNF113A, ALOX15B, CNFN, LAMB3, VCX, SPTLC1, KPRP, LCE3D,
IL31, PLIN1, LCE3C, KRT77, PLEC, IL4, ELOVL3, KRT4, FA2H, CYP4A22, EVPL, ZNF750, WFDC12, GJC3, SPTLC3, TLCD3B, GRHL3, CLDN4, DSG4, TNF, PKP1, TRPV3, GJC2, AP1S2, IL22,
COL17A1, ETFDH, ARSB, SLC27A1, CLDN23, DEFB4A, ABCA1, GJA5, SMPD1, GJA4, MARVELD2, TJP2, OCLN, BLMH, CD4, LOX, CLDN2, IL1B, CYP26A1, PPARD, KRT72, SERPINB7, DPM3, KRT15, POMP,
IL1A, ELOVL7, KRT86, SPRR3, SPRR2D, SPRR2A, EPHX3, SCARF2, S100A7, GAPDH, CRNN, LIPE, TJP1, CERS1, CLDN3, ADRB2, KRT85, SLC27A3, CLDN6, RARS1, IL36R, ACER1, IL36A, SHOC2, LCE3B,
PLIN5, CAMP, ARSA, ABCA10, PI3, SPRR1A, ALB, LYSMD4, CLDN15, IL6, LCE3A, CKM, DNAH8, ABCA5, CERS2, CKMT2, CKMT1B, CKB, ABCA8, EGF, SLURP1, ELOVL5, ADAMTS17, LCE1B, CASQ1,
IL36G, ABCA2, IFNG, IL36RN, ORAI1, DOCK8, ACTB, IL36B, PLA2G2F, LCE1A, SPRR1B, DGAT2, DHCR7, MGLL, CCL17, AKT1, ABCC6, ATP7A, DEGS2, NIPA1, PPARA, PSAT1, PSPH, ARSF, DEFB4B,
GDF1, COG6, ABHD4, ABCA7, GP1BB, DMKN, FERMT1, XPR1, CD8A, PXDN, ABCA13, SLC27A6, AASDH, DSG3, CHST8, EPHX4, CYP4A11, SUMF2, SAT1, ATP7B, PSAP, KRTDAP, CAPN1, OVOL1, DSC3,
ETFA, GJB7, FITM2, CTSD, DEGS1, PXDNL, EXPH5, ABCA9, ELN, ATP2A2, SPTSSB, VPS33A, AWAT1, JUP, ALG6, MTOR, DPM1, TGM6, CTSS, ALG2, FGF2, COG1, HGFAC, CDH17, TTC7A,
PIGA, DHCR24, VCY, VCY1B, IFNA1, PLIN3, IFNA2, SPTSSA, LRAT, IL33, KRT13, CYP26B1, SNAP47, SLC39A4, SLC27A2, KLK13, PGM3, HAL, KRT79, IL5, SPG21, CLDN9, ARSK, S100A7A, IFNA16,
IFNA7, TGFB1, IFNA10, MBTPS1, IFNA21, IFNA8, IFNA14, IFNA6, IFNA5, SGSH, KRT33A, IFNA13, IFNA4, IFNA17, PLA2G4D, IL4R, XPA, INS, CHKB, SERPINB8, CERS4, ASAH1, ABCA6, TGM2, SPINT2,
GJD2, STAT3, CDH1, C4BPA, PPARG, SPINK6, SPINK9, PLIN2, ETFB, SPAST, PNPLA3, KLF4, LAMA2, RAB11A, VPS16, TP53, SMAD9, KRT40, KRT81, DSC2, PLA2G4E, PSORS1C2, CLDN11, ELOVL6, MYO7A,
PI4KA, LCE6A, DEFB103A, GPR143, CYP4F2, POMC, GALNS, ITGB4, TNFRSF8, CLDN5, KRTAP3-1, FGF7, PNPLA6, RARG, AP1M2, ABCB11, HIF1A, SLC26A4, ALDH3A1, PECAM1, KRT80, PADI3, PRKACG, TYR, PRKACA,
MMP9, FN1, CAPN12, TSPAN16, PRKACB, LAMA3, LAMC2, KRT25, PNPLA5, PLIN4, UTP25, CLDN8, KRTAP13-1, SPINK14, LCE2C, PCNA, FITM1, AP1S3, WNT10A, KRT3, CHD7, GJE1, PIK3CA, PHGDH, KDR,
PADI1, BSCL2, SULT2A1, S100A1, KRT75, GPT, ALOX15, TGM4, DPM2, CYP4F3, KRT35, TBX1, LCE5A, CXCL8, GJA10, LCE2A, CFTR, MAPK3, KRT71, HMGCR, SLC22A5, TMEM86B, PIGV, SERPINB4, NF1,
ZMPSTE24, HBEGF, ABCG5, PLA2G4B, EDAR, CTSC, ATP6V0A2, DAG1, LMNB2, CERS6, ABHD16B, NAPA, VAMP7, SLC27A5, EREG, MVK, KRTAP4-12, NOD2, CCL20, GNA11, PROM1, KRT82, HACD1, HAO2, GTF2H4,
LMNB1, ALG1, ABHD12B, PRRG1, KLK1, SACK1G, KRT12, ABCG8, DGAT1, AAGAB, DEFB1, JUN, JAK1, MPDZ, ABCB4, EGFR, CHST6, MSMO1, TGFA, CERS5, KRT33B, F11R, CARMIL2, TLR2, LPIN1,
TMPRSS11F, EPB41, SLPI, TMPRSS3, LCE2B, IL19, KRT39, GLB1, GALC, ALG8, ITGA6, ALG3, STRC, LAMA4, ABCC9, AQP3, HOXC13, IL10, RNASE7, SOX10, SPG11, IL31RA, ACTL9, CST6, ERCC6L,
PIK3CG, DST, SLC33A1, KRT8, DEFB103B, MAP2K1, PIK3CD, PLA2G6, ABCG1, IL18, SLC9A1, LIPK, CPT2, SREBF1, PIK3CB, FAM9A, REN, PMM2, ALDH3B2, LCE1D, CDH3, CP, ZNF341, BTD, KRT84,
TRIM8, G0S2, CTNNB1, NPC1, NFKB1, IKBKG, PIGO, MAP2K2, ALG11, ABHD6, SNAP23, IL2, ACADVL, FGF8, ELANE, ALG12, RBP2, POFUT1, DCD, CERK, EDARADD, ST3GAL5, SERPINB3, IL17F, TMPRSS15,
RHO, IGF1, ZNF431, EHD1, DCUN1D3, EPRS1, FABP5, DOLPP1, STAT1, COL1A1, BRAF, F2RL1, RARA, GNAQ, CLDN12, CASP3, GOSR2, PIGT, KRT31, KRTAP12-1, SAMD9, CRABP2, PLA2G15, ABHD14A, KLHL24,
CD1B, FOXP3, ABCD4, LDLR, HS6ST1, ACER2, HLCS, F13A1, TGM7, KLK8, EMSY, FGF5, MAF, DDHD2, LPIN2, TGOLN2, LCE1F, POGLUT1, SPHK2, FGF17, SRC, ATL1, CREB3L1, OCA2, CHST14,
CTSL, FAR2, ALDH16A1, POF1B, STIM2, VPS13B, ORAI3, ADAM33, PLA2G2A, MAGT1, TMPRSS4, JAG1, CCL22, EPHX2, CLDN22, CSF2, PTPRC, ERCC8, LCE2D, WASHC5, MYO15A, LMNA, FGF9, KRTAP10-2, PSTPIP1,
SHH, FGF18, PCDH15, SPRR2E, CHIT1, COG7, STRA6, CGN, MMACHC, PLA2G2E, ICAM1, HAS2, CDH23, KRTAP7-1, SPRR4, CD34, KRTAP3-3, SPG7, ALG13, AKNAD1, AHR, FGF4, ALOX5, WAS, LCA5,
FGF10, TBL1X, PTH, PRSS53, CD1C, PAPSS2, APOB, FGF6, ZFYVE26, CD36, DSG2, SERAC1, MYC, TMPRSS13, NKPD1, BCL2, CALML5, CYP4F11, APOE, TMIE, SOX18, PGAP2, CIDEC, USH1C, ERBIN,
VPS11, DPAGT1, FGF22, PLA2G3, FGF16, KCNJ10, FGF3, ARSD, FGF20, DHDDS, KRT74, CD1E, OTOA, PMVK, CRABP1, VPS52, KRT78, NIPA2, CCL18, CCL5, ABCC11, SOX9, PERP, PIGQ, GOT2,
SARAF, ERCC6, DDB2, ABCC1, PRCD, GBA2, LIPA, VPS53, MITF, PLP1, CARD11, PTPN11, CYB5A, PPIG, HRAS, CALM3, CXCL1, OTOF, ALDH6A1
